# DnaA-Dps complex

Organism: Pseudomonas aeruginosa PAO1
Source: Gene Ontology annotations
Aspect: cellular component
Evidence codes: IBA biological aspect of ancestor

A protein complex that negatively regulates strand-opening at the origin of replication, thereby interfering with replication initiation. This complex is thought to be involved in the regulation of replication under oxidative stress conditions. In E. coli, this complex is composed of DnaA and Dps.

Genes annotated directly (1):
- PA0962 (DNA-binding stress protein): part of, IBA

Identifier: GO:1990084
Parent terms: is a replication inhibiting complex
